Organism: Rattus norvegicus
Source: Gene Ontology annotations
Aspect: biological process
Evidence codes: ISO sequence orthology

Genes annotated directly (1):
- Cdr2 (cerebellar degeneration-related protein 2): acts upstream of or within, ISO

Further genes annotated to more specific terms (34):
Batf Bcl3 Cracr2a Entpd7 Eomes Gata3 Hmgb1 Ifng Il10 Il18r1 Il4 Il6 Il6r Irf4 Kmt2a Lef1 Ly9 Men1 Mtor Myb Nfkbiz Otud5 Relb Rora Rorc
Sema4a Slamf6 Spn Stat1 Stat3 Stat4 Stat6 Tbx21 Tmem98

GO term: alpha-beta T cell activation involved in immune response
The change in morphology and behavior of an alpha-beta T cell resulting from exposure to a mitogen, cytokine, chemokine, cellular ligand, or an antigen for which it is specific, leading to the initiation or perpetuation of an immune response.
Identifier: GO:0002287
Parent terms: is a T cell activation involved in immune response; is a alpha-beta T cell activation
Child terms with annotated genes: CD8-positive, alpha-beta T cell differentiation involved in immune response (2); T-helper 1 cell differentiation (16); T-helper 2 cell differentiation (7); T-helper 17 cell differentiation (12)
